Phenotype: abnormal dorsal interneuron 6 morphology
Species: Mus musculus
Database: Mouse Genome Informatics, Mammalian Phenotype annotations of single-gene genotypes
Description: any structural anomaly of the dorsal interneurons that are roof-plate independent, commissural, inhibitory, and are characterized by expression of Pax6, Pax7, Irx3, Dbx2, Ngn1, Ngn2, Wt1, and Lbx1
Identifier: MP:0021097
Synonyms: abnormal dI6 morphology
Parent terms: is a abnormal dorsal interneuron morphology

Genes whose perturbation gives this phenotype (1):
- Ascl1 (achaete-scute family bHLH transcription factor 1): Ascl1<tm1And>/Ascl1<tm1And> PMID:15901662
